negative regulation of toll-like receptor 6 signaling pathway
Homo sapiens, Gene Ontology annotations

Any process that stops, prevents, or reduces the frequency, rate, or extent of toll-like receptor 6 signaling pathway.

Identifier: GO:0034152
Synonyms: negative regulation of TLR6 signaling pathway; negative regulation of toll-like receptor 6 signalling pathway
Parent terms: is a negative regulation of immune system process; is a negative regulation of signal transduction; is a regulation of toll-like receptor 6 signaling pathway
Regulates: negatively regulates toll-like receptor 6 signaling pathway
Aspect: biological process
Evidence codes: IMP mutant phenotype

Genes annotated directly (1):
- MIR210 (microRNA 210): involved in, IMP PMID:38742642
